Organism: Dictyostelium discoideum
Source: Gene Ontology annotations
Aspect: biological process
Evidence codes: IBA biological aspect of ancestor; IEA electronic annotation; IMP mutant phenotype

Genes annotated directly (1):
- osbH (oxysterol binding family protein, member 8): involved in, IMP PMID:37676004

Genes annotated directly: involved in, IEA (19):
atp9b, DDB_G0269380, DDB_G0275535, DDB_G0275871, DDB_G0276375, DDB_G0276541, DDB_G0281401, DDB_G0282959, DDB_G0286891, pitA, pitB, pitC, pitD, tipC, vps13A, vps13B, vps13D, vps13E, vps13F

Genes annotated directly: involved in, IBA (5):
slmo, DDB_G0274475, DDB_G0278277, DDB_G0292832, DDB_G0275959

Further genes annotated to more specific terms (8):
atg9 DDB_G0267752 DDB_G0276567 DDB_G0287279 DDB_G0289915 DDB_G0293284 DDB_G0293626 vmp1

GO term: phospholipid transport
The directed movement of phospholipids into, out of or within a cell, or between cells, by means of some agent such as a transporter or pore. Phospholipids are any lipids containing phosphoric acid as a mono- or diester.
Identifier: GO:0015914
Parent terms: is a lipid transport; is a organophosphate ester transport
Child terms with annotated genes: phospholipid translocation (16); intermembrane phospholipid transfer (1)
